Tyrosine-protein kinase Fgr (FGR)
Therapeutic Target Database, literature-reported target

Gene: FGR
Synonyms: p58c-Fgr; p58-Fgr; p55-Fgr; SRC2; Proto-oncogene c-Fgr; Gardner-Rasheed feline sarcoma viral (v-fgr) oncogene homolog
Class: Kinase
EC number: EC 2.7.10.2
Function: Promotes mast cell degranulation, release of inflammatory cytokines and IgE-mediated anaphylaxis. Acts downstream of receptors that bind the Fc region of immunoglobulins, such as MS4A2/FCER1B, FCGR2A and/or FCGR2B. Acts downstream of ITGB1 and ITGB2, and regulates actin cytoskeleton reorganization, cell spreading and adhesion. Depending on the context, activates or inhibits cellular responses. Functions as negative regulator of ITGB2 signaling, phagocytosis and SYK activity in monocytes. Required for normal ITGB1 and ITGB2 signaling, normal cell spreading and adhesion in neutrophils and macrophages. Functions as positive regulator of cell migration and regulates cytoskeleton reorganization via RAC1 activation. Phosphorylates SYK (in vitro) and promotes SYK-dependent activation of AKT1 and MAP kinase signaling. Phosphorylates PLD2 in antigen-stimulated mast cells, leading to PLD2 activation and the production of the signaling molecules lysophosphatidic acid and diacylglycerol. Promotes activation of PIK3R1. Phosphorylates FASLG, and thereby regulates its ubiquitination and subsequent internalization. Phosphorylates ABL1. Promotes phosphorylation of CBL, CTTN, PIK3R1, PTK2/FAK1, PTK2B/PYK2 and VAV2. Phosphorylates HCLS1 that has already been phosphorylated by SYK, but not unphosphorylated HCLS1. Non-receptor tyrosine-protein kinase that transmits signals from cell surface receptors devoid of kinase activity and contributes to the regulation of immune responses, including neutrophil, monocyte, macrophage and mast cell functions, cytoskeleton remodeling in response to extracellular stimuli, phagocytosis, cell adhesion and migration.

Drugs by highest clinical status
Investigative: PMID15546730C2 (inhibitor); PMID24900538C2c (inhibitor)
